# SOCS family protein binding

Organism: Drosophila melanogaster
Source: Gene Ontology annotations
Aspect: molecular function
Evidence codes: IPI physical interaction

Binding to a member of the suppressor of cytokine signaling (SOCS) family of proteins. SOCS represent an important mechanism to extinguish cytokine and growth factor receptor signaling. Individual SOCS proteins are typically induced by specific cytokines and growth factors, thereby generating a negative feedback loop. SOCS proteins have important functions in development and homeostasis, and in disease, particularly tumor suppression and anti-inflammatory functions.

Genes annotated directly (1):
- dome (domeless): enables, IPI with Socs36E PMID:23885117

Identifier: GO:0097678
Synonyms: suppressor of cytokine signaling family protein binding
Parent terms: is a protein binding
